Organism: Homo sapiens
Source: Human Phenotype Ontology gene annotations

Genes with this phenotype in their diseases (1):
- CRYAB (crystallin alpha B): Alpha-B crystallin-related late-onset myopathy (ORPHA:399058, frequent)

Phenotype: Accumulation of muscle fiber desmin
Immunohistochemistry shows accumulation of desmin protein in the muscle biopsy.
Identifier: HP:0030225
Synonyms: Accumulation of muscle fibre desmin; Muscle fiber desmin-reactive inclusion bodies; Muscle fibre desmin-reactive inclusion bodies
Parent terms: is a Abnormal muscle fiber desmin
